Organism: Danio rerio
Source: ZFIN single-gene phenotypes, by affected structure or process
Aspect: biological process

Genes whose perturbation gives this phenotype (1):
- otx1 (orthodenticle homeobox 1): (disrupted) WIK + MO1-otx1 ZDB-PUB-060313-11

Phenotype: lateral semicircular canal development
The progession of the lateral semicircular canal from its initial formation to the mature structure.
Identifier: GO:0060875
Parent terms: is a semicircular canal development
